Disease: Anthrax disease
Species: Homo sapiens
Database: DisGeNET, all sources
UMLS: C0003175
Class: Disease or Syndrome

Score 0.3 or more (1):
- ANTXR2 (ANTXR cell adhesion molecule 2)

Score 0.1 to 0.3 (1):
- ANTXR1 (ANTXR cell adhesion molecule 1)

Score below 0.1, mostly text-mined (64):
BRAF MAP2K1 ITIH4 VWF NLRP1 ACTB PARP1 BAK1 BMP1 CALR CASP1 COL11A2 CTAA1 EPHB2 ERBB2 NR5A1 GAST GALNS IL1B STT3A LCN2 LGALS1 LNPEP LRP6 LRP5
NR4A2 PAEP PRDX1 SERPINB6 PLA2G1B PLG PRCP MAPK1 MAP2K3 ROS1 SELP SELPLG SET SREBF2 TLR4 VEGFA YWHAZ CNTNAP1 HACD1 CAP1 SORBS1 KIF1C IMMT ADAMTS13 PPIP5K2
UBR2 BRD4 PADI4 ZDHHC5 FBXO8 GAL PGPEP1 NLRC4 NOD2 FBRS ARAP3 PAGR1 PLB1 HNP1
